Organism: Rattus norvegicus
Source: Gene Ontology annotations
Aspect: biological process
Evidence codes: IEA electronic annotation; ISO sequence orthology

Genes annotated directly (3):
- Cd40 (CD40 molecule): involved in, IEA; ISO
- Dgkq (diacylglycerol kinase, theta): involved in, ISO
- Egfr (epidermal growth factor receptor): involved in, ISO

GO term: positive regulation of protein kinase C signaling
Any process that increases the frequency, rate, or extent of a series of reactions, mediated by the intracellular serine/threonine kinase protein kinase C, which occurs as a result of a single trigger reaction or compound.
Identifier: GO:0090037
Synonyms: positive regulation of protein kinase C signalling cascade
Parent terms: is a regulation of protein kinase C signaling; is a positive regulation of intracellular signal transduction
Regulates: positively regulates protein kinase C signaling
